orotic aciduria
Homo sapiens, GenCC gene-disease validity submissions

Identifier: MONDO:0009797

Genes (1):
- UMPS (uridine monophosphate synthetase): moderate (autosomal recessive, Ambry Genetics); moderate (autosomal dominant, Ambry Genetics); strong (autosomal recessive, Labcorp Genetics (formerly Invitae)) PMID:714281 PMID:8486364; supportive (autosomal recessive, Orphanet) PMID:9042911 PMID:19562503; 2 more
